# mitochondrial intermembrane space (GO:0005758)

Organism: Mus musculus
Source: miEAA, GO Annotations indirect mature

microRNAs (85):
mmu-miR-5120 mmu-miR-466f-3p mmu-miR-683 mmu-miR-3098-3p mmu-miR-292a-5p mmu-miR-3087-3p mmu-miR-541-5p mmu-miR-181a-5p mmu-miR-425-5p mmu-miR-344d-3p mmu-miR-410-3p mmu-miR-5125 mmu-miR-466a-3p mmu-miR-362-3p mmu-miR-362-5p mmu-miR-5127 mmu-miR-590-3p mmu-miR-467g mmu-miR-129-2-3p mmu-miR-19b-3p mmu-miR-3064-5p mmu-miR-466k mmu-miR-3085-3p mmu-miR-7a-2-3p mmu-let-7b-5p
mmu-miR-17-5p mmu-miR-297b-3p mmu-miR-122-5p mmu-miR-15b-5p mmu-miR-466e-3p mmu-miR-26a-5p mmu-miR-3059-5p mmu-miR-129-1-3p mmu-miR-3110-5p mmu-miR-129-5p mmu-miR-466i-5p mmu-miR-344e-3p mmu-miR-335-3p mmu-miR-7a-1-3p mmu-miR-149-5p mmu-miR-329-3p mmu-miR-3082-5p mmu-miR-340-5p mmu-miR-421-5p mmu-miR-3083-5p mmu-miR-203-3p mmu-miR-290a-5p mmu-miR-145a-5p mmu-miR-124-3p mmu-miR-466d-5p
mmu-miR-297a-5p mmu-miR-378a-3p mmu-miR-743a-3p mmu-miR-15a-5p mmu-miR-743b-3p mmu-miR-16-5p mmu-miR-3067-5p mmu-miR-186-5p mmu-miR-3473b mmu-miR-301b-3p mmu-miR-1906 mmu-miR-150-5p mmu-miR-466d-3p mmu-miR-22-3p mmu-miR-466m-3p mmu-miR-155-5p mmu-miR-455-3p mmu-miR-376c-3p mmu-miR-190a-5p mmu-miR-30e-5p mmu-miR-1896 mmu-miR-466i-3p mmu-miR-223-3p mmu-miR-466o-3p mmu-miR-423-3p
mmu-miR-1892 mmu-miR-195a-5p mmu-miR-224-5p mmu-miR-466l-5p mmu-miR-3060-3p mmu-miR-17-3p mmu-miR-7b-5p mmu-miR-21a-3p mmu-miR-199a-5p mmu-miR-322-5p
